# plasma membrane bounded cell projection

Organism: Mus musculus
Source: Gene Ontology annotations
Aspect: cellular component
Further genes annotated only to more specific terms: 2893
Evidence codes: IEA electronic annotation; ISO sequence orthology

A prolongation or process extending from a cell and that is bounded by plasma membrane, e.g. a cilium, lamellipodium, or axon.

Genes annotated directly (4):
- Atp2a2 (ATPase, Ca++ transporting, cardiac muscle, slow twitch 2): located in, ISO
- Pdpk1 (3-phosphoinositide dependent protein kinase 1): located in, IEA; ISO
- Plcg1 (phospholipase C, gamma 1): located in, ISO
- Tns1 (tensin 1): located in, ISO

Genes annotated directly: located in, IEA (26):
- Anks4b (ankyrin repeat and sterile alpha motif domain containing 4B)
- Utrn (utrophin)
- Atxn10 (ataxin 10)
- Stx3 (syntaxin 3)
- Drd5 (dopamine receptor D5)
- Myo1a (myosin IA)
- Hdac6 (histone deacetylase 6)
- Ppp1r9a (protein phosphatase 1, regulatory subunit 9A)
- Dync1h1 (dynein cytoplasmic 1 heavy chain 1)
- Pdzd7 (PDZ domain containing 7)
- Kif9 (kinesin family member 9)
- Myo1c (myosin IC)
- Vamp7 (vesicle-associated membrane protein 7)
- Apc2 (APC regulator of WNT signaling pathway 2)
- Nradd (neurotrophin receptor associated death domain)
- Inpp5e (inositol polyphosphate-5-phosphatase E)
- Iqgap1 (IQ motif containing GTPase activating protein 1)
- Dmd (dystrophin, muscular dystrophy)
- Ift46 (intraflagellar transport 46)
- Iqgap2 (IQ motif containing GTPase activating protein 2)
- Ppp1r9b (protein phosphatase 1, regulatory subunit 9B)
- Ush1g (USH1 protein network component sans)
- Drd1 (dopamine receptor D1)
- Iqgap3 (IQ motif containing GTPase activating protein 3)
- Spef1 (sperm flagellar 1)
- Plxnd1 (plexin D1)

Identifier: GO:0120025
Parent terms: is a cell projection
Child terms with annotated genes: ruffle (198); uropod (15); cilium (1153); lamellipodium (229); pseudopodium (15); cell projection membrane (425); bleb (8); plasma membrane bounded cell projection cytoplasm (3); muscle cell projection (3); neuron projection (1646); microspike (4); macropinocytic cup (1); glial cell projection (44); podocyte foot (4); actin-based cell projection (322)
